Organism: Xenopus laevis
Source: Gene Ontology annotations
Aspect: biological process
Evidence codes: ISS sequence or structural similarity

Genes annotated directly (2):
- ctps1.S (CTP synthase 1 S homeolog): acts upstream of or within, ISS
- ctps1.L (CTP synthase 1 L homeolog): acts upstream of or within, ISS

GO term: negative regulation of chromosome condensation
Any process that stops, prevents or reduces the frequency, rate or extent of chromosome condensation.
Identifier: GO:1902340
Synonyms: down regulation of chromosome condensation; down regulation of eukaryotic chromosome condensation; down regulation of nuclear chromosome condensation; down-regulation of chromosome condensation; down-regulation of eukaryotic chromosome condensation; down-regulation of nuclear chromosome condensation
Parent terms: is a regulation of chromosome condensation; is a negative regulation of chromosome organization
Regulates: negatively regulates chromosome condensation
